GO term: thymidylate synthase activity
Species: Homo sapiens
Database: Gene Ontology annotations
Description: Catalysis of the reaction: 5,10-methylenetetrahydrofolate + dUMP = 7,8-dihydrofolate + thymidylate.
Identifier: GO:0004799
Parent terms: is a 5,10-methylenetetrahydrofolate-dependent methyltransferase activity
Aspect: molecular function
Evidence codes: IBA biological aspect of ancestor; IDA direct assay; IEA electronic annotation; TAS traceable author statement

Genes annotated directly (1):
- TYMS (thymidylate synthetase): enables, IDA PMID:11278511; IDA PMID:15093541; TAS PMID:1924359; IDA PMID:8845352; 2 more
